Organism: Homo sapiens
Source: miEAA, miRPathDB GO Biological process mature

microRNAs (15):
- hsa-miR-145-5p
- hsa-miR-148a-3p
- hsa-miR-152-3p
- hsa-miR-200b-3p
- hsa-miR-200c-3p
- hsa-miR-203a-5p
- hsa-miR-221-3p
- hsa-miR-3150a-3p
- hsa-miR-3616-3p
- hsa-miR-506-3p
- hsa-miR-515-3p
- hsa-miR-519e-3p
- hsa-miR-548m
- hsa-miR-6763-5p
- hsa-miR-877-5p

microRNA set: cardiac muscle tissue regeneration
